alpha-keto amide reductase activity
Schizosaccharomyces pombe, Gene Ontology annotations

Catalysis of the reaction: alpha-keto amide + 2 H+ (from donor) = (R)-hydroxy amide. Alpha-keto amides are of the form R-CO-CONH2, where R may be aromatic or aliphatic.

Identifier: GO:0051268
Parent terms: is a oxidoreductase activity, acting on the aldehyde or oxo group of donors
Aspect: molecular function
Evidence codes: ISO sequence orthology

Genes annotated directly (1):
- SPOM_SPAC19G12.09 (NADH/NADPH-dependent indole-3-acetaldehyde reductase AKR3C2): enables, ISO
